GZMM (Homo sapiens): relations recorded in curated interaction databases

GZMM interacts with DFFA (BioGRID) [PMID 16818775]; EZR (BioGRID) [PMID 18523284]; NPM1 (BioGRID) [PMID 19103589]; PARP1 (BioGRID) [PMID 16818775]; RARA (BioGRID) [PMID 19103589]; TUBA1B (BioGRID) [PMID 18523284]; ZNF774 (IntAct/BioGRID) [PMID 32296183].